Organism: Homo sapiens
Source: DisGeNET, all sources
Class: Pathologic Function

Score 0.1 to 0.3 (129):
PDGFA, PDGFB, PDGFRA, PDGFRB, PDPN, AGT, AGTR1, ALB, ASCL1, ATP5F1D, ATRX, BRCA1, BRCA2, BUB1B, C1QBP, CHRM3, ACE, DHCR7, DHPS, ERCC4, FANCA, FANCC, FANCD2, FANCE, FANCB,
FANCF, FANCG, FBN1, GATA6, GCDH, GLI3, HBA1, HBA2, HSPA9, LHX1, LIFR, MYH3, OPHN1, PBX1, PKHD1, PLAGL1, EXOSC9, POR, RAD51, RAD51C, REN, RET, SLC20A2, TALDO1, HNF1B,
UBE2A, XRCC2, ARID1A, ITGA8, PHOX2B, TRIP4, PIGL, SEC24D, KIF14, FARSB, CERT1, COQ7, MAD2L2, COG5, FBLN5, POMT1, PUF60, RPGRIP1L, ADNP, LARS2, TCTN3, FGF20, NPHP3, B9D1, INVS,
COQ2, PGAP2, UBE2T, GMPPB, SLC25A24, DONSON, WDPCP, TMEM216, MBTPS2, WNT4, MAGEL2, BNC2, MKS1, TMEM70, FANCL, RFWD3, CEP55, FANCI, OSGEP, PIGV, HYMAI, RPGRIP1, PDSS2, ERGIC1, CC2D2A,
DOCK6, FANCM, ALX4, ALG8, TMEM231, DYNC2H1, PALB2, TXNDC15, CSPP1, TCTN2, GREB1L, CEP290, B9D2, BRIP1, TMEM107, SLX4, PIGO, WDR73, PIGY, TMEM67, NEK9, PGAP3, AMER1, BMPER, EBF3,
NALCN, NEK8, PIGW, RNU4ATAC

Disease: Oligohydramnios
UMLS: C0079924
